Organism: Homo sapiens
Source: GenCC gene-disease validity submissions

Genes (1):
- DNMT1 (DNA methyltransferase 1): strong (autosomal dominant, Labcorp Genetics (formerly Invitae)) PMID:481515 PMID:21532572; supportive (autosomal dominant, Orphanet) PMID:21532572 PMID:23365052; strong (autosomal dominant, PanelApp Australia) PMID:21532572 PMID:22328086

Disease: hereditary sensory neuropathy-deafness-dementia syndrome
Identifier: MONDO:0013584
